# PSIP1

Organism: Homo sapiens
Source: miEAA, TransmiR Transcription factors precursor

microRNAs (34):
- hsa-mir-10396a
- hsa-mir-12136
- hsa-mir-1243
- hsa-mir-128-1
- hsa-mir-1296
- hsa-mir-1302-10
- hsa-mir-1302-11
- hsa-mir-1302-2
- hsa-mir-1302-3
- hsa-mir-1537
- hsa-mir-155
- hsa-mir-15b
- hsa-mir-16-2
- hsa-mir-3150a
- hsa-mir-3648-2
- hsa-mir-3666
- hsa-mir-4296
- hsa-mir-4442
- hsa-mir-4470
- hsa-mir-4657
- hsa-mir-4668
- hsa-mir-4804
- hsa-mir-5006
- hsa-mir-548aq
- hsa-mir-5706
- hsa-mir-613
- hsa-mir-6502
- hsa-mir-6859-1
- hsa-mir-6859-3
- hsa-mir-6874
- hsa-mir-6889
- hsa-mir-8075
- hsa-mir-8078
- hsa-mir-8082
